Organism: Pseudomonas aeruginosa PAO1
Source: Gene Ontology annotations
Aspect: biological process
Evidence codes: IBA biological aspect of ancestor; IEA electronic annotation

Genes annotated directly (3):
- narG: involved in, IEA
- narH: involved in, IEA
- narI: involved in, IBA

Further genes annotated to more specific terms (7):
narK2, snr1, nirB, napA, PA1006, narJ, nasA

GO term: nitrate metabolic process
The chemical reactions and pathways involving nitrates, inorganic or organic salts and esters of nitric acid.
Identifier: GO:0042126
Synonyms: nitrate metabolism
Parent terms: is a oxoacid metabolic process; is a reactive nitrogen species metabolic process
Child terms with annotated genes: nitrate assimilation (7)
